Organism: Homo sapiens
Source: miEAA, NPInter precursor

microRNAs (1):
- hsa-mir-216b

microRNA set: EIF4A2P3
